ribonuclease T2 activity
Bos taurus, Gene Ontology annotations

Catalysis of the reaction: a ribonucleotidyl-ribonucleotide-RNA + H2O = a 3'-end 3'-phospho-ribonucleotide-RNA + a 5'-end dephospho-ribonucleoside-RNA + H+. This reaction is a two-stage endonucleolytic cleavage to nucleoside 3'-phosphates and 3'-phosphooligonucleotides with 2',3'-cyclic phosphate intermediates.

Identifier: GO:0033897
Synonyms: acid ribonuclease activity; acid RNase activity; base-non-specific ribonuclease activity; Escherichia coli ribonuclease I' ribonuclease PP2 activity; non-base specific ribonuclease activity; nonbase-specific RNase activity
Parent terms: is a RNA endonuclease activity; is a phosphorus-oxygen lyase activity
Aspect: molecular function
Evidence codes: IEA electronic annotation

Genes annotated directly (1):
- RNASET2 (ribonuclease T2): enables, IEA
